Effector Memory T Cell Stomach Human
Homo sapiens, Enrichr library CellMarker 2024

Set type: marker genes of a cell type
Resource: http://bio-bigdata.hrbmu.edu.cn/CellMarker/

Genes (15):
CCR2, CXCR3, DDX17, EWSR1, EZR, FLII, GDPD5, IL7R, LTK, MEFV, NFATC4, RUNX3, TBC1D5, TBCD, TRA
